Disease: Progressive Familial Intrahepatic Cholestasis 11
Species: Rattus norvegicus
Database: Rat Genome Database disease ontology annotations
Description: A progressive familial intrahepatic cholestasis caused by homozygous mutation in the SEMA7A gene on chromosome 15q24.
Identifier: DOID:9008279
Synonyms: PFIC11
Parent terms: is a progressive familial intrahepatic cholestasis
Evidence codes: ISO sequence orthology

Genes annotated directly (1):
- Sema7a (semaphorin 7A (John Milton Hagen blood group)): ISO from ClinVar; ISO from OMIM
